Organism: Homo sapiens
Source: Harmonizome dataset GO Biological Process Annotations 2015
Set type: biological process

Genes (270):
ADAM8, ADORA2B, ADORA3, AGT, AGTR1, AIM2, ANKRD17, ANKRD42, AP1G1, ATF1, ATF2, BCL10, BIRC2, BIRC3, BTK, C3, CADM1, CARD9, CASP8, CCL24, CCL3, CCL5, CCR2, CCR7, CD14,
CD1D, CD226, CD28, CD36, CD47, CD86, CDK1, CGAS, CHUK, CLEC7A, CLOCK, CNPY3, CNR1, COCH, COLEC12, CREB1, CREB3L3, CRH, CRTAM, CTSB, CTSK, CTSL, CTSS, CX3CL1, CYLD,
DDX60, DHX58, DMBT1, DUSP3, DUSP4, DUSP6, DUSP7, EDNRA, EGFR, ELK1, EREG, F12, F2RL1, FABP4, FADD, FCER1A, FCER1G, FCN1, FFAR2, FFAR3, FOS, GJA1, GPRC5B, HCK, HLA-E,
HPX, HSP90B1, HSPD1, HYAL2, IDO1, IFI16, IFIH1, IFNB1, IFNK, IKBKB, IKBKE, IKBKG, IL12A, IL12B, IL15, IL17A, IL17B, IL17C, IL17F, IL17RA, IL17RC, IL18, IL1B, IL2, IL21,
IL23A, IL33, IL33R, IL6, IL6ST, IRAK1, IRAK2, IRAK3, IRAK4, IRF3, IRF7, ITCH, ITGA2, ITGAM, ITGB2, JAK2, JUN, KLKB1, LAG3, LAMP1, LBP, LGMN, LSM14A, LTA, LY96,
MAP2K1, MAP2K2, MAP2K3, MAP2K4, MAP2K6, MAP2K7, MAP3K1, MAP3K7, MAPK1, MAPK10, MAPK11, MAPK13, MAPK14, MAPK3, MAPK7, MAPK8, MAPK9, MAPKAPK2, MAPKAPK3, MARCO, MAVS, MED1, MEF2A, MEF2C, MMP2,
MYD88, NCR3, NECTIN2, NFKB1, NFKB2, NFKBIA, NFKBIB, NLRC4, NLRC5, NLRP12, NOD1, NOD2, NPY5R, OSM, OSMR, OTULIN, PDE2A, PELI1, PELI2, PGLYRP1, PGLYRP2, PGLYRP3, PGLYRP4, PIK3AP1, PIK3C3,
PIK3CG, PIK3R4, PLA2G2A, PLA2G7, PLSCR1, POLR3B, POLR3C, POLR3D, POLR3F, POLR3G, PPP2R5D, PRKCA, PRKCE, PTGER3, PTGER4, PTGS2, PVR, PYCARD, REG3G, RELA, RFTN1, RIGI, RIPK1, RIPK2, RIPK3,
RPS19, RPS27A, RPS6KA1, RPS6KA2, RPS6KA3, RPS6KA5, S100A12, S100A14, S100A8, S100A9, SARM1, SERPINE1, SH2D1A, SH2D1B, SIN3A, SLC25A6, SNX4, STAT5A, STAT5B, STING1, TAB1, TAB2, TAB3, TAC1, TANK,
TBK1, TGFB1, TGM2, TICAM1, TIRAP, TLR1, TLR10, TLR2, TLR3, TLR4, TLR5, TLR6, TLR7, TLR8, TLR9, TNF, TNFAIP3, TNFRSF11A, TNFRSF1A, TNFSF11, TNFSF4, TNIP1, TNIP2, TNIP3, TRAF3,
TRAF6, TRIL, TRIM15, TRIM5, TXK, UBA52, UBB, UBC, UBE2D1, UBE2D2, UBE2D3, UBE2N, UCN, UNC93B1, USP17L2, VAMP7, VAMP8, WNT5A, ZBP1, ZP3

Set: positive regulation of defense response
Any process that activates or increases the frequency, rate or extent of a defense response. (Gene Ontology, GO_0031349)
Link: http://amigo.geneontology.org/amigo/term/GO:0031349
